Phenotype: decreased prostaglandin level
Species: Mus musculus
Database: Mouse Genome Informatics, Mammalian Phenotype annotations of single-gene genotypes
Description: reduction in the amount in the body of any of a class of mediators with effects of vasodilation, vasoconstriction, and smooth muscle stimulation
Identifier: MP:0009815
Synonyms: reduced prostaglandin level
Parent terms: is a abnormal prostaglandin level; is a decreased lipid level

Genes whose perturbation gives this phenotype (13):
- Abcc4 (ATP-binding cassette, sub-family C member 4): Abcc4<Gt(RRC212)Byg>/Abcc4<Gt(RRC212)Byg> PMID:17959714
- Fads1 (fatty acid desaturase 1): Fads1<Gt(IST11525H2)Tigm>/Fads1<Gt(IST11525H2)Tigm> PMID:22534642; Fads1<Gt(IST11525H2)Tigm>/Fads1<+> PMID:22534642
- Fads2 (fatty acid desaturase 2): Fads2<tm1Wst>/Fads2<tm1Wst> PMID:19172737
- Lepr (leptin receptor): Lepr<db>/Lepr<db> PMID:22609345
- Lpar3 (lysophosphatidic acid receptor 3): Lpar3<tm1Jch>/Lpar3<tm1Jch> PMID:15875025
- Nos3 (nitric oxide synthase 3, endothelial cell): Nos3<tm1Plh>/Nos3<tm1Plh> PMID:15699263
- Ptgdr2 (prostaglandin D2 receptor 2): Ptgdr2<tm1Tasa>/Ptgdr2<tm1Tasa> PMID:16888024
- Ptges (prostaglandin E synthase): Ptges<tm1Lpa>/Ptges<tm1Lpa> PMID:16204198
- Ptges3 (prostaglandin E synthase 3): Ptges3<tm1Nkt>/Ptges3<tm1Nkt> PMID:17719010
- Ptgir (prostaglandin I receptor (IP)): Ptgir<tm1Sna>/Ptgir<tm1Sna> PMID:9262402
- Ptgis (prostaglandin I2 (prostacyclin) synthase): Ptgis<tm1Tada>/Ptgis<tm1Tada> PMID:12403673
- Ptgs1 (prostaglandin-endoperoxide synthase 1): Ptgs1<tm1Unc>/Ptgs1<tm1Unc> PMID:10683376; Ptgs1<tm1Unc>/Ptgs1<+> PMID:8521478; Ptgs1<tm1Unc>/Ptgs1<tm1Unc> PMID:16204198; 2 more
- Ptgs2 (prostaglandin-endoperoxide synthase 2): Ptgs2<tm1Unc>/Ptgs2<tm1Unc> PMID:10342859; Ptgs2<tm1Jed>/Ptgs2<tm1Jed> PMID:16732282; Ptgs2<tm1Fun>/Ptgs2<tm1Fun> PMID:16732282; 8 more
